Fatty Acid Metabolism
Rattus norvegicus, PathWhiz, Enrichment Map gene sets

Identifier: PW000023
Note: members projected from human orthologs

Genes (14):
Acsl1 Hadha Cpt1a Acat1 Acadvl Acadm Acadl Hadhb Acaa2 Acads Cpt2 Acadsb Echs1 Gcdh
